Organism: Homo sapiens
Source: Harmonizome dataset GO Biological Process Annotations 2015
Set type: biological process

Genes (31):
- MGST2 (microsomal glutathione S-transferase 2)
- ABCC1 (ATP binding cassette subfamily C member 1 (ABCC1 blood group))
- GGTLC1 (gamma-glutamyltransferase light chain 1)
- ALOX5 (arachidonate 5-lipoxygenase)
- GGT5 (gamma-glutamyltransferase 5)
- FCER1A (Fc epsilon receptor Ia)
- CYP4F12 (cytochrome P450 family 4 subfamily F member 12)
- NCF1 (neutrophil cytosolic factor 1)
- GGTLC2 (gamma-glutamyltransferase light chain 2)
- CYP4A11 (cytochrome P450 family 4 subfamily A member 11)
- LTA4H (leukotriene A4 hydrolase)
- GGT1 (gamma-glutamyltransferase 1)
- LTC4S (leukotriene C4 synthase)
- TLR2 (toll like receptor 2)
- PTGR1 (prostaglandin reductase 1)
- GGT6 (gamma-glutamyltransferase 6)
- RNPEP (arginyl aminopeptidase)
- CYP4F2 (cytochrome P450 family 4 subfamily F member 2)
- AOPEP (aminopeptidase O (putative))
- ALOX12 (arachidonate 12-lipoxygenase, 12S type)
- PLA2G5 (phospholipase A2 group V)
- ALOX5AP (arachidonate 5-lipoxygenase activating protein)
- PLA2G1B (phospholipase A2 group IB)
- SYK (spleen associated tyrosine kinase)
- GGT7 (gamma-glutamyltransferase 7)
- ALOX15 (arachidonate 15-lipoxygenase)
- MAPKAPK2 (MAPK activated protein kinase 2)
- PRG3 (proteoglycan 3, pro eosinophil major basic protein 2)
- CYP4F3 (cytochrome P450 family 4 subfamily F member 3)
- DPEP1 (dipeptidase 1)
- RNPEPL1 (arginyl aminopeptidase like 1)

Gene list: leukotriene metabolic process
The chemical reactions and pathways involving leukotriene, a pharmacologically active substance derived from a polyunsaturated fatty acid, such as arachidonic acid. (Gene Ontology, GO_0006691)
Link: http://amigo.geneontology.org/amigo/term/GO:0006691
